# negative regulation of lamellipodium assembly

Organism: Drosophila melanogaster
Source: Gene Ontology annotations
Aspect: biological process
Evidence codes: IMP mutant phenotype

Any process that decreases the rate, frequency or extent of the formation of a lamellipodium, a thin sheetlike extension of the surface of a migrating cell.

Genes annotated directly (2):
- CG32066 (uncharacterized protein): involved in, IMP PMID:39453414
- Rac1 (Rac1): involved in, IMP PMID:19639041

Identifier: GO:0010593
Parent terms: is a regulation of lamellipodium assembly; is a negative regulation of plasma membrane bounded cell projection assembly; is a negative regulation of lamellipodium organization
Regulates: negatively regulates lamellipodium assembly
